# emtehan2

Organism: Homo sapiens
Source: Enrichr library Enrichr Users Contributed Lists 2020
Set type: gene lists contributed by users
Resource: https://maayanlab.cloud/Enrichr

Genes (307):
TAF6, FGF21, TOPORS, AMY1B, MSTN, IFITM3, RTL1, XRCC5, AMY1A, L3MBTL2, EIF5AL1, KDM2A, RPS14, PCK1, INSR, TMEM171, MICAL3, IRS2, ATL3, ACTA2, ZBTB42, MSH6, GRN, SOCS2, GPX4,
TFB1M, MDH1, USF1, PSMD2, VAPA, PSMA2, PTOV1, TOP3B, GHRHR, G6PD, SLC25A4, ERCC2, XPA, RPS6KB2, TXNDC5, SLC25A17, BRD2, COMMD7, BUB1B, RPL35A, TERF2, COG8, PRKAR2B, NUDT1, PDHB,
AKT1, EIF5A, RBM38, COL1A2, ZNRF2, SURF4, NFKB1, BUB3, ATR, IFITM2, JUND, AP3B1, SLC40A1, MSRA, GTF2H2C, CDKN1A, TGFB1I1, PAICS, DDAH2, ZMYND19, HTT, RPS17, COG2, STMN1, PCDHGA12,
RICTOR, UBC, OPA1, GOLGA3, ALAD, IGHM, GGPS1, CKAP4, CASP2, PTPN14, TIMP3, KL, EMILIN1, GPC3, SCNM1, PEX3, KCNAB3, ADRA1A, NPC2, MIF, RPS7, HDGF, MIR17, HSPA5, MAD2L1BP,
SF3A3, COPS7A, OPLAH, SARNP, AMY2A, GFER, NCOA1, SCP2, ADAMTS10, BOP1, OAT, HMGCR, PROP1, PAWR, CCNA2, CTSD, ANKRD6, TOP2B, AIP, GLRA2, ANXA5, SLC13A4, MTBP, ALDH3A2, GHR,
MCM2, PTP4A1, UXS1, SLC7A8, ERCC4, SDCCAG8, LUC7L3, IGF1R, MGAT5, SLC16A1, TRPV1, IKBKB, GHRH, SLC25A5, EEF1E1, SHC1, RCBTB1, PRDX3, HADHA, SIRT6, HMGA2, FXN, ZMYND8, UBE3B, MGAT2,
APOE, HTRA2, SIRT1, PARP1, CLCA1, SOD2, XPR1, ATM, VAMP8, RYK, DMD, COQ7, HIF1A, HNRNPD, ADCY5, PLAU, IGF1, SURF1, DAZAP1, CHEK2, SIRT7, MEX3A, PHF6, EEF1G, ARNT2,
HELLS, NPM1, ARFGAP3, CCT3, NEIL1, KPNA2, SERPINA6, FGF23, EFEMP1, PRDX1, PFDN2, RPL23, CDK7, SNRPG, SRRM2, ANP32B, DSTN, EPS8, PRKRIP1, MTOR, PTEN, GTF2H2, THRAP3, DDX56, SQSTM1,
CAV1, TMSB10, SLC39A4, CAT, COL1A1, RBM14-RBM4, PARD3, COPZ1, PRDM16, IRS1, UBD, SHCBP1, F11R, XRCC6, SMARCD2, EEF1A1, TERT, HTR1B, NCOR2, ARHGAP18, WTAP, EIF4G2, CLOCK, PPARG, CDC14C,
CISD2, TPP2, ZMPSTE24, BNIP3, RPS6KB1, CCS, PIGC, AMY2B, CHAF1B, HDC, HERC3, PPM1D, TUSC3, NDUFS7, FN1, B3GALT5, EIF5A2, NOS3, PTPN13, ELP4, HOXB1, ADRA1B, NR1H2, FKBP4, HNRNPAB,
RPS2, GTF2H2C_2, AMY1C, FAM53B, GMFB, DNAJA2, ERCC1, SCOC, SLC13A1, MSH2, XRCC4, RPL15, AUP1, CDC14B, POU1F1, PLAGL1, FOXM1, ARHGAP1, HMGN1, UCP2, HSPD1, NSMAF, MCM6, TPM1, ARID4A,
SATB1, STUB1, PPIA, ATG5, SOD3, TCERG1, E2F6, PEX19, UBE2D3, SNRPGP15, ABCD4, DGAT1, BRCA1, GDF15, RBM14, RBBP5, SPP1, SERPINE1, CCDC154, KCND3, GSK3A, PER2, KCNA3, HMGN2, PAPPA,
SPARC, EEF1A1P5, POLG, RAE1, CTF1, SLC5A10, LMNA
